Cohen syndrome
Xenopus laevis, Alliance of Genome Resources disease annotations

A syndrome characterized by facial dysmorphism, microcephaly, truncal obesity, impaired intellectual development, progressive retinopathy, and intermittent congenital neutropenia that has material basis in homozygous or compound heterozygous mutation in the VPS13B gene on chromosome 8q22.2.

Identifier: DOID:0111590
Synonyms: CHS1; COH; COH1; hypotonia, obesity, and prominent incisors; Norio syndrome; obesity-hypotonia syndrome
Parent terms: is a autosomal recessive disease; is a intellectual disability; is a microcephaly; is a myopia; is a syndrome; is a Muscle Hypotonia; is a Developmental Disabilities; is a obesity
Evidence codes: IEA electronic annotation

Associated genes (1):
- vps13b.L (vacuolar protein sorting 13 homolog B L homeolog): implicated via orthology, IEA based on VPS13B (Hsa)
